PLXNA1 (Homo sapiens): relations recorded in curated interaction databases

PLXNA1 interacts with AKT1 (HPRD) [PMID 15187088]; ANTXR1 (BioGRID) [PMID 33961781]; ARF6 (BioGRID) [PMID 34079125]; BRICD5 (BioGRID) [PMID 33961781]; BTNL2 (BioGRID) [PMID 33961781]; C11orf52 (BioGRID) [PMID 34079125]; C1QB (BioGRID) [PMID 33961781]; C1QTNF9B (BioGRID) [PMID 33961781]; C1orf54 (BioGRID) [PMID 33961781]; CA6 (BioGRID) [PMID 33961781]; CANT1 (BioGRID) [PMID 26186194]; CBLN4 (BioGRID) [PMID 33961781]; CCDC7 (IntAct/BioGRID) [PMID 30021884]; CDC42 (BioGRID) [PMID 31871319]; CFC1 (BioGRID) [PMID 33961781]; CFTR (IntAct) [PMID 36012204]; CLEC12B (BioGRID) [PMID 33961781]; CLEC4M (BioGRID) [PMID 33961781]; CNTNAP3 (BioGRID) [PMID 33961781]; CRIPTO (BioGRID) [PMID 33961781]; CRISP2 (BioGRID) [PMID 33961781]; DEFA1 (IntAct/BioGRID) [PMID 28514442, 33961781]; DEFA1B (IntAct/BioGRID) [PMID 28514442, 33961781]; DEFA5 (IntAct/BioGRID) [PMID 28514442, 33961781]; DNASE1L1 (BioGRID) [PMID 33961781].
PLXNA1 interacts with ECEL1 (BioGRID) [PMID 33961781]; EFNA2 (BioGRID) [PMID 33961781]; EPHA7 (BioGRID) [PMID 33961781]; FBXO2 (BioGRID) [PMID 33961781]; FBXO6 (BioGRID) [PMID 22268729, 33961781]; FES (HPRD) [PMID 12093729]; FIBIN (BioGRID) [PMID 33961781]; GAN (BioGRID) [PMID 26460568]; GGH (BioGRID) [PMID 33961781]; HLA-DPB1 (BioGRID) [PMID 33961781]; HLA-DQA1 (BioGRID) [PMID 33961781]; HLA-DRA (BioGRID) [PMID 26186194]; HLA-G (BioGRID) [PMID 33961781]; HRAS (IntAct/BioGRID) [PMID 30194290, 30639242]; IFI35 (BioGRID) [PMID 33961781]; IL5RA (BioGRID) [PMID 33961781]; ISLR (BioGRID) [PMID 33961781]; KCNK3 (IntAct) [PMID 36012204]; KDR (BioGRID) [PMID 14977921]; KLK15 (BioGRID) [PMID 33961781]; KLRC1 (BioGRID) [PMID 33961781]; KLRD1 (BioGRID) [PMID 33961781]; KRAS (IntAct/BioGRID) [PMID 30194290, 34079125]; L1CAM (BioGRID) [PMID 25315821]; LGALS1 (BioGRID) [PMID 33961781].
PLXNA1 interacts with LGALS9 (IntAct/BioGRID) [PMID 26186194, 28514442, 33961781]; LILRA5 (BioGRID) [PMID 33961781]; LY6H (BioGRID) [PMID 33961781]; LY86 (BioGRID) [PMID 33961781]; LYN (BioGRID) [PMID 34079125]; LYZL1 (BioGRID) [PMID 33961781]; MAPT (IntAct) [PMID 35063084]; MFAP4 (BioGRID) [PMID 33961781]; MGAT4C (IntAct/BioGRID) [PMID 28514442, 33961781]; MSMB (BioGRID) [PMID 33961781]; NCR3 (BioGRID) [PMID 33961781]; NRAS (IntAct/BioGRID) [PMID 30194290]; NRP1 (BioGRID/HPRD) [PMID 10520994, 11239433, 11886873, 25315821]; NRP2 (BioGRID) [PMID 25315821]; OS9 (IntAct/BioGRID) [PMID 28514442, 33961781]; PCDHB3 (BioGRID) [PMID 33961781]; PDGFRA (BioGRID) [PMID 33961781]; PDIA3 (IntAct/BioGRID) [PMID 17170699]; PI15 (BioGRID) [PMID 33961781]; PLXNB1 (BioGRID/HPRD) [PMID 12559962, 25315821]; PRG2 (BioGRID) [PMID 33961781]; PSCA (BioGRID) [PMID 33961781]; PTCH1 (BioGRID) [PMID 26186194, 33961781]; PTPRK (BioGRID) [PMID 26186194]; RAB35 (BioGRID) [PMID 34079125].
PLXNA1 interacts with RAB7A (BioGRID) [PMID 34432599]; RAC1 (BioGRID) [PMID 15187088, 31871319]; RAC2 (BioGRID) [PMID 31871319]; RAC3 (BioGRID) [PMID 31871319]; RHOA (BioGRID) [PMID 31871319]; RHOB (BioGRID) [PMID 31871319, 34079125]; RHOC (BioGRID) [PMID 31871319]; RHOD (BioGRID/HPRD) [PMID 11784792, 31871319]; RHOF (BioGRID) [PMID 31871319]; RHOG (BioGRID) [PMID 31871319]; RHOJ (BioGRID) [PMID 31871319]; RHOU (BioGRID) [PMID 31871319]; RND1 (BioGRID/HPRD) [PMID 11108845, 31871319]; SCGB1D1 (IntAct/BioGRID) [PMID 28514442, 33961781]; SDF2L1 (BioGRID) [PMID 33961781]; SFTPC (BioGRID) [PMID 33961781]; SIRPD (BioGRID) [PMID 33961781]; SLURP1 (BioGRID) [PMID 33961781]; ST8SIA4 (IntAct/BioGRID) [PMID 28514442, 33961781]; ST8SIA5 (BioGRID) [PMID 33961781]; STAU1 (BioGRID) [PMID 30948266]; SUSD4 (BioGRID) [PMID 26186194]; TAFA1 (BioGRID) [PMID 33961781]; TAFA4 (IntAct/BioGRID) [PMID 28514442, 33961781]; TAFAZZIN (BioGRID) [PMID 26186194, 33961781].
PLXNA1 interacts with TCTN2 (BioGRID) [PMID 33961781]; TGOLN2 (BioGRID) [PMID 35696571]; TMEM106A (BioGRID) [PMID 33961781]; TMEM25 (IntAct/BioGRID) [PMID 26186194, 28514442]; TMEM87A (BioGRID) [PMID 33961781]; TMPRSS4 (BioGRID) [PMID 34709727]; TOP3B (BioGRID) [PMID 35748872]; TRIB1 (HPRD) [PMID 14977921]; TRIM67 (BioGRID) [PMID 36215168]; VIRMA (BioGRID) [PMID 29507755]; WDR25 (BioGRID) [PMID 33961781].
PLXNA1 is in a complex with CRMP1 (CORUM) [PMID 18305261]; FARP2 (CORUM) [PMID 16286926]; MICAL1 (CORUM) [PMID 18305261]; NRP1 (CORUM) [PMID 10520994, 10520995, 14977921, 16286926]; NRP2 (CORUM) [PMID 10520995]; RANBP9 (CORUM) [PMID 16672672]; SEMA3A (CORUM) [PMID 10520994]; SEMA6D (CORUM) [PMID 14977921].